Organism: Rattus norvegicus
Source: Gene Ontology annotations
Aspect: biological process
Evidence codes: IBA biological aspect of ancestor; IDA direct assay; IEA electronic annotation; IMP mutant phenotype; ISO sequence orthology; ISS sequence or structural similarity

Genes annotated directly (7):
- Kit (KIT proto-oncogene receptor tyrosine kinase): involved in, IMP PMID:15302600
- Gdf2 (growth differentiation factor 2): acts upstream of, ISO
- Tp63 (tumor protein p63): acts upstream of or within, ISO | involved in, IEA; ISO
- Dll1 (delta like canonical Notch ligand 1): acts upstream of or within, ISO | involved in, IDA PMID:22658936; ISS; IEA; ISO
- Acvrl1 (activin A receptor like type 1): acts upstream of, ISO
- Enho (energy homeostasis associated): acts upstream of or within, ISO | involved in, IBA
- Tm2d3 (TM2 domain containing 3): involved in, IBA; IEA; ISO

Genes annotated directly: involved in, IEA; ISO (6):
Hes1, Mesp1, Rhbdf2, Tspan14, Tspan5, Zmiz1

Genes annotated directly: involved in, IBA (5):
Mrpl4, Tm2d1, Bmp2k, Poglut1, Tm2d2

Genes annotated directly: involved in, ISS; ISO (5):
Stat3, Aak1, Ccn3, Jag1, Jag2

Genes annotated directly: involved in, ISO (15):
Gata5, Wnt1, Epn2, Yap1, Dll4, Mir212, Hes5, Src, Robo1, Il6st, Nod2, Tgfb2, Pdcd10, Itgb1bp1, Robo2

Genes annotated directly: acts upstream of or within, ISO (11):
Gsx2 Lfng Sox2 Slc35c2 Ascl1 Rfng Mfng Fgf10 Notch1 Rmp64 Cntn6

GO term: positive regulation of Notch signaling pathway
Any process that activates or increases the frequency, rate or extent of the Notch signaling pathway.
Identifier: GO:0045747
Synonyms: positive regulation of N signaling pathway; positive regulation of N signalling pathway; positive regulation of Notch signalling pathway; up regulation of Notch signaling pathway; up-regulation of Notch signaling pathway; upregulation of Notch signaling pathway
Parent terms: is a regulation of Notch signaling pathway; is a positive regulation of signal transduction
Regulates: positively regulates Notch signaling pathway
